actomyosin contractile ring localization (GO:0032187)
Drosophila melanogaster, FlyEnrichr library GO Biological Process GeneRIF Predicted zscore

Set type: genes predicted for the term from their co-expression with genes already linked to it

Genes (20):
Akap200, Arf1, Arp3, ball, BubR1, drk, Eb1, emb, Gen, hyx, Iswi, Klp61F, koi, Myb, pav, Pp1-87B, Prp19, Rab11, Ran, tsr
